# 4-hydroxybenzoate polyprenyltransferase activity

Organism: Gallus gallus
Source: Gene Ontology annotations
Aspect: molecular function
Evidence codes: IBA biological aspect of ancestor; IEA electronic annotation

Catalysis of the reaction: 4-hydroxybenzoate + an all-trans-polyprenyl diphosphate = a 4-hydroxy-3-all-trans-polyprenylbenzoate + diphosphate.

Genes annotated directly (3):
- COQ2 (coenzyme Q2, polyprenyltransferase): enables, IEA; IBA
- PLEKHM2 (pleckstrin homology and RUN domain containing M2): enables, IEA
- UBIAD1 (UbiA prenyltransferase domain containing 1): enables, IEA

Identifier: GO:0008412
Synonyms: 4-HB polyprenyltransferase activity; para-hydroxybenzoate transferase activity; para-hydroxybenzoate-polyprenyl diphosphate transferase activity; para-hydroxybenzoate:polyprenyltransferase activity; PHB polyprenyl diphosphate transferase activity
Parent terms: is a prenyltransferase activity
